GO term: myosin light chain kinase activity
Species: Dictyostelium discoideum
Database: Gene Ontology annotations
Description: Catalysis of the reaction: ATP + myosin-light-chain = ADP + myosin-light-chain phosphate.
Identifier: GO:0004687
Synonyms: myosin-light-chain kinase activity
Parent terms: is a protein serine/threonine kinase activity
Aspect: molecular function
Evidence codes: IDA direct assay; IEA electronic annotation

Genes annotated directly (1):
- mlkA (CAM kinase): enables, IDA PMID:16546177; IDA PMID:3032987; IDA (has input mlkA) PMID:8947030; IEA

Genes annotated directly: enables, IEA (6):
- DDB_G0271550 (CAMK1 family protein kinase)
- DDB_G0275057 (CAMK1 family protein kinase)
- DDB_G0279831 (CAMK1 family protein kinase)
- DDB_G0282429 (CAMK1 family protein kinase)
- DDB_G0284661 (CAMK1 family protein kinase)
- DDB_G0292624 (CAMK1 family protein kinase)
